# Furrowed tongue

Organism: Homo sapiens
Source: Human Phenotype Ontology gene annotations

Accentuation of the grooves on the dorsal surface of the tongue.

Genes with this phenotype in their diseases (31):
- B9D1 (B9 domain containing 1): Meckel syndrome (ORPHA:564, occasional)
- B9D2 (B9 domain containing 2): Meckel syndrome (ORPHA:564, occasional)
- CC2D2A (coiled-coil and C2 domain containing 2A): Meckel syndrome (ORPHA:564, occasional)
- CEP290 (centrosomal protein 290): Meckel syndrome (ORPHA:564, occasional)
- CSPP1 (centrosome and spindle pole associated protein 1): Meckel syndrome (ORPHA:564, occasional)
- ECEL1 (endothelin converting enzyme like 1): distal arthrogryposis type 5D (OMIM:615065)
- GJB2 (gap junction protein beta 2): autosomal dominant keratitis-ichthyosis-hearing loss syndrome (OMIM:148210)
- IL36RN (interleukin 36 receptor antagonist): psoriasis 14, pustular (OMIM:614204, 4/16)
- INSR (insulin receptor): Rabson-Mendenhall syndrome (ORPHA:769, occasional)
- KDM5C (lysine demethylase 5C): intellectual developmental disorder, X-linked, syndromic, Claes-Jensen type (OMIM:300534, 2/2)
- KRT6A (keratin 6A): pachyonychia congenita 3 (OMIM:615726)
- MED25 (mediator complex subunit 25): Basel-Vanagaite-Smirin-Yosef syndrome (ORPHA:464738, occasional); congenital cataract-microcephaly-nevus flammeus simplex-severe intellectual disability syndrome (OMIM:616449, 1/5)
- MKS1 (MKS transition zone complex subunit 1): Meckel syndrome (ORPHA:564, occasional)
- PIK3CA (phosphatidylinositol-4,5-bisphosphate 3-kinase catalytic subunit alpha): Cowden syndrome 5 (OMIM:615108)
- PTEN (phosphatase and tensin homolog): Cowden syndrome (ORPHA:201, frequent); Cowden syndrome 1 (OMIM:158350)
- RAB3GAP1 (RAB3 GTPase activating protein catalytic subunit 1): Cataract-intellectual disability-hypogonadism syndrome (ORPHA:1387, very frequent)
- RAB3GAP2 (RAB3 GTPase activating non-catalytic protein subunit 2): Cataract-intellectual disability-hypogonadism syndrome (ORPHA:1387, very frequent)
- RERE (arginine-glutamic acid dipeptide repeats): neurodevelopmental disorder with or without anomalies of the brain, eye, or heart (OMIM:616975, 1/10)
- RPGRIP1 (RPGR interacting protein 1): Meckel syndrome (ORPHA:564, occasional)
- RPGRIP1L (RPGRIP1 like): Meckel syndrome (ORPHA:564, occasional)
- SLC39A4 (solute carrier family 39 member 4): Acrodermatitis enteropathica (ORPHA:37, frequent)
- SREBF1 (sterol regulatory element binding transcription factor 1): hereditary mucoepithelial dysplasia (OMIM:158310, 7/7)
- TCTN1 (tectonic family member 1): Meckel syndrome (ORPHA:564, occasional)
- TCTN2 (tectonic family member 2): Meckel syndrome (ORPHA:564, occasional)
- TCTN3 (tectonic family member 3): Meckel syndrome (ORPHA:564, occasional)
- TMEM107 (transmembrane protein 107): Meckel syndrome (ORPHA:564, occasional)
- TMEM216 (transmembrane protein 216): Meckel syndrome (ORPHA:564, occasional)
- TMEM231 (transmembrane protein 231): Meckel syndrome (ORPHA:564, occasional)
- TMEM237 (transmembrane protein 237): Meckel syndrome (ORPHA:564, occasional)
- TMEM67 (transmembrane protein 67): Meckel syndrome (ORPHA:564, occasional)
- TXNDC15 (thioredoxin domain containing 15): Meckel syndrome (ORPHA:564, occasional)

Further genes annotated to more specific terms (4):
- GPC3 (glypican 3)
- HNRNPK (heterogeneous nuclear ribonucleoprotein K)
- RPS6KA3 (ribosomal protein S6 kinase A3)
- SOX5 (SRY-box transcription factor 5)

Identifier: HP:0000221
Synonyms: Fissured tongue; Grooved tongue; Lingua plicata; Lingual furrow; Plicated tongue; Prominent tongue grooves
Parent terms: is a Abnormal tongue morphology
Child terms with annotated genes: Exaggerated median tongue furrow (4)
